# Coffin-Siris syndrome 9

Organism: Xenopus tropicalis
Source: Alliance of Genome Resources disease annotations
Evidence codes: IEA electronic annotation

An Coffin-Siris syndrome characterized by mild intellectual disability, dysmorphic facial features, hypertrichosis, microcephaly, growth deficiency, and hypoplastic fifth toenails that has material basis in an autosomal dominant mutation of the SOX11 gene on chromosome 2p25.2.

Associated genes (1):
- sox11 (SRY-box 11): implicated via orthology, IEA based on SOX11 (Hsa)

Identifier: DOID:0070057
Synonyms: autosomal dominant mental retardation 27; autosomal dominant non-syndromic intellectual disability 27; CSS9; IDDMOH; intellectual developmental disorder with microcephaly and with or without ocular malformations or hypogonadotropic hypogonadism; INTELLECTUAL DISABILITY, AUTOSOMAL DOMINANT 27
Parent terms: is a autosomal dominant intellectual developmental disorder; is a Coffin-Siris syndrome
